Compound: glucagon
Organism: Rattus norvegicus
Source: DrugCentral

Targets (8):
- Adcy8 (adenylate cyclase 8): pEC50 8.23; enzyme
- Adcy6 (adenylate cyclase 6): pEC50 8.23; enzyme
- Adcy4 (adenylate cyclase 4): pEC50 8.23; enzyme
- Gcgr (glucagon receptor): pIC50 8.82; gpcr
- Adcy3 (adenylate cyclase 3): pEC50 8.23; enzyme
- Adcy2 (adenylate cyclase 2): pEC50 8.23; enzyme
- Adcy5 (adenylate cyclase 5): pEC50 8.23; enzyme
- Adcy1 (adenylate cyclase 1): pEC50 8.23; enzyme
